Organism: Homo sapiens
Source: miEAA, NPInter mature

microRNAs (30):
- hsa-miR-452-3p
- hsa-miR-217-5p
- hsa-miR-30e-3p
- hsa-miR-302a-3p
- hsa-miR-520e-3p
- hsa-miR-200a-5p
- hsa-miR-302e
- hsa-miR-520a-5p
- hsa-miR-454-3p
- hsa-miR-30b-3p
- hsa-miR-199b-5p
- hsa-miR-302b-3p
- hsa-miR-186-3p
- hsa-miR-199a-5p
- hsa-miR-372-3p
- hsa-miR-373-3p
- hsa-miR-301a-3p
- hsa-miR-892c-3p
- hsa-miR-30d-3p
- hsa-miR-4676-3p
- hsa-miR-520d-5p
- hsa-miR-301b-3p
- hsa-miR-141-3p
- hsa-miR-130a-3p
- hsa-miR-130b-3p
- hsa-miR-520b-3p
- hsa-miR-302d-3p
- hsa-miR-520c-3p
- hsa-miR-4295
- hsa-miR-3666

microRNA set: C19orf82
